Set: H322 Nuclear N2 30609389
Species: Homo sapiens
Database: Enrichr library SubCell BarCode
Set type: proteins located in a subcellular compartment
Resource: http://www.subcellbarcode.org/

Genes (320):
SNRNP40, EPC1, RREB1, RCC1, MBTD1, SMU1, ARID4A, COIL, INIP, SF3B3, ZMYM3, TCFL5, ZBTB33, ATRX, NSD3, WTAP, TFPT, MCRS1, TNRC18, HCFC2, L3MBTL2, RNF169, ZNF148, PRPF8, INTS15,
TPR, TARDBP, TRRAP, SCAF11, CBX5, SCAI, SAMD1, ICE1, BOP1, PAXBP1, SIN3B, SNIP1, TBP, AQR, CWC22, ZBED4, COP1, BICRA, SRSF12, POLR2D, MLLT10, SF3A1, OTX1, FCF1, CHAMP1,
TAF1, NFKBIL1, ZMYM4, MDN1, WDR89, NFE2L2, CKAP2, YEATS2, HMGN1, ZC3H13, RRP15, PAXIP1, CLK1, INTS7, HPD, MDC1, KIF22, PPIG, FYRD1, PCGF1, SPOP, TRERF1, KMT5C, MBD2, RBM14,
DMAP1, ORC5, NUP98, LRIF1, POLR2G, KIF20B, JUND, SLF2, BCLAF1, THRAP3, DHX8, CPSF2, ATF7, INTS6, ZBTB44, JUN, KAT5, POLR2A, PHRF1, TTC14, SRCAP, JUNB, GATAD2A, SF3B4, ZNF280D,
SYF2, MEAF6, INTS11, CCDC71, NOLC1, ANKRD11, KAT7, SEH1L, LMNA, KDM6B, THOC6, KLHL7, HMG20A, PHF3, ACIN1, EZH2, ZBTB4, NFIL3, MLLT6, MYC, TADA2A, ZNF644, VIRMA, PDS5B, SLFN13,
BRWD3, NCOA5, PCED1B, XAB2, WDR33, SF3B2, SPIN4, VPS72, ACTR8, BCL11A, AKAP8, FIP1L1, ORC3, PRP4K, TCF7L2, INTS5, CDYL, BACC1, KDM2A, CHAF1B, TAF6, CLK2, INTS12, WDR12, EHMT1,
TXNL4A, EFTUD2, MTA3, HMGN3, POLR2E, UROC1, BCOR, TAF3, ESRRA, SF3A3, MAU2, ZNF106, BEND3, PSIP1, ZBTB1, PRPF38A, FOSL1, MGA, ZNF518A, SUPT6H, BRPF3, POGZ, CIPC, EIF4A3, DLX6,
TAF5, DDX39A, EHMT2, THOC5, TAF9B, ZNHIT1, WIZ, ING4, KIF20A, JADE1, ATF3, SAP30L, SMARCD1, CDCA5, ZC3H18, INTS2, TAF13, TFIP11, CPSF1, BANP, PCGF6, CHD4, KPRP, C19orf47, KANSL1,
PELP1, CIZ1, ATF4, ADNP, STAG2, U2SURP, RGPD3, MFAP1, NKTR, DBP, KANSL3, THOC1, FOSB, INTS1, SETD5, ZBTB2, PPP1R10, CEBPA, SMARCA2, KMT2C, CACTIN, SF3A2, SENP7, STAG1, PHF20L1,
INTS8, RIF1, KDM5B, RBM15B, HNRNPH2, CAAP1, KIF18B, CHERP, NIPBL, RANBP2, SNRNP200, KHDRBS3, ATF2, POLDIP3, IK, ESCO1, BPTF, RAD21, L3MBTL1, YTHDC1, PIF1, INTS10, ING2, BRD8, DEDD,
TAF15, DDX39B, RBM12B, PRDM2, PHF1, HMGA1, YLPM1, EMSY, NKAPD1, HMGN2, KANSL2, INTS4, PPM1D, TAF12, SNW1, SENP2, ING3, SLU7, ZNF597, SUZ12, ZNF532, NPAT, ZNF263, ZMYND8, SMC1A,
SNRNP27, ZNF557, CRNKL1, HLTF, SETD2, TMPO, PHF20, FOSL2, SYMPK, ZFHX3, SF3B1, TOPORS, ERH, ZNF639, MXI1, ADNP2, DEAF1, PES1, PPRC1, SIMC1, CDCA2, INTS9, CHAF1A, RBM15, KDM6A,
L3MBTL3, LCORL, TCF20, ZNF638, HNRNPH1, USF2, ZNF292, DDX49, CENPO, THOC7, SMARCD2, PHF5A, EP400, NUP153, NUP50, MED26, DISP2, CBX1, THOC2, MTA1
